microRNA set: ATP7B
Species: Homo sapiens
Database: miEAA, NPInter mature

microRNAs (3):
hsa-miR-27b-3p, hsa-miR-615-3p, hsa-miR-616-3p
